# MLXIPL (MLX interacting protein like)

Organism: Homo sapiens
Source: ChEA3 tissue library, heart
Content: genes co-expressed with the factor in samples of this tissue

Co-expressed genes (300):
GPD1 TRARG1 MYOC LGALS12 HEPN1 THRSP PPP1R1A ECRG4 PLIN1 CEBPA ADSS1 PLIN4 CIDEC S100B SEMA4D KCNQ4 AQP4 ACKR1 ANGPTL7 RGMA CES1 TMPRSS5 LIPE SYPL2 DAPK2
ARRB2 MPZ TMEM38A FEM1A CCL19 HLA-DMA DTX1 CRY2 DENND4B SOX10 POU6F1 MAPT ANKRD39 BCL6 ZNF385A CHRDL1 KCNJ11 PCK1 HLA-DOA ABLIM2 CKM FOXO4 LINGO4 CTSG UBE2D4
RILPL1 TNNT1 PHKA1 ARHGAP27 PYGM PNPLA2 PEBP4 FBXW4 IL12RB2 KCNT1 PILRB BLCAP FGR ECHDC2 FNDC5 THEMIS2 DPT HJV PFKFB3 CNNM4 RORC RNF157 CIDEA PILRA HDAC4
GSN PFKFB1 TBC1D17 CD74 RPL7P3 RAD23A PGM1 ITGAX TOB2 SH2B2 CLTCL1 HSF4 SEMA3G PTGDS CCL21 COQ8A PARVB SIRT2 CFP DEFA5 SRRM3 HLA-DPA1 DLL1 PLA2G4C SLN
KIAA0408 HDC SLC25A28 MEF2D SGCA PCNT DUSP22 MYO1F CMBL ACACB HVCN1 ANKRD23 HSPA2 SCARA5 KCNA7 RP5-966M1.6 ITGB4 ASB8 FCER1G KLHL41 DNAH17 TMC8 CD8A SCN1B KCNK1
MKNK2 ALOX5 PDLIM3 ACSS2 DHRS7C PHYHIP MLPH MTCO2P2 HLA-DPB1 COL28A1 ILRUN TMEM205 MDH2 CD52 UCP3 TMEM52 FBLN1 UCKL1 YIPF7 MT-CYB AQP7 CCL14 MED9 TRIM7 ARMH3
KCNS3 SLC43A1 ST6GALNAC2 FXN OLFM1 RPL3L RENBP SNRNP35 CYTH1 C1orf162 EIF2B5 CHRNB1 FCN2 C1orf115 RP11-64B16.2 G0S2 NEURL1 ITIH5 PRKCQ ASB12 PLA2G5 ZDHHC11B TRIP10 CNKSR1 TNNT3
MYOZ1 TMEM143 PNPLA7 MAP4K1 LTBP4 CTRB1 NDUFB9 EZH1 ATP1B4 PPP1R13L ASB10 PDE4C DNAJC11 ADCY2 UPK3BL1 SCN4A USE1 MRPL20 CHRNA10 ALDH1L1 POU2AF3 NDUFB11 CA3 CIMIP2B SLC36A2
NRN1 CD4 RP11-326A19.5 SH2D1B TNFSF13 RGS9BP MYH3 HLA-DRA DBNDD2 ADH1B MRPS18B SLC8A3 SPG7 EIF3K NOS1 AIF1 PRKAG3 ITGB6 DDIT4L CHMP4BP1 CST7 MOB3C MRPL38 TRAP1 ATP2B2
TLE2 CIPC USP6 NDUFS2 NFS1 ADCK1 ASPSCR1 KCNJ12 VSIG2 SLC43A3 SOD3 MYOZ3 CLCN1 SLC29A2 TXNIP CD8B MLX UBAP1L GPR157 ALS2CL MYLK2 AMIGO1 KLHL40 MYBPC1 TPPP
RET SNN NEB MYOT RYR1 DYNLL2 BAG1 SMTNL1 PEBP1 MYBPC2 GLUL ART1 NDUFB10 IGFN1 MYF6 TMOD4 TNNI2 TNNC2 PIK3R5 MYL1 DHRS11 RASL12 AMPD1 MYH1 HNRNPA1P70
POLR3E PPDPFL CACNA1S MYH2 ATP2A1 C6orf136 IGLV2-8 NCF4 SERPINB6 CACNG1 P2RY2 MYL11 RBFOX1 THAP4 STAC3 OXCT2P1 SDR39U1 AGBL1 TP63 MOCS1 FAHD2B CPLX1 ST3GAL3 TRIM54 BABAM2
